Organism: Homo sapiens
Source: Harmonizome dataset GeneRIF Biological Term Annotations
Set type: biological term
Association: gene-biological term associations from literature-supported statements describing functions of genes
Measurement: association by literature curation

Genes (112):
PRRX1, IRF6, CD46, PRKN, SPG11, GJB2, RYR1, DCN, KIT, LMX1B, F8, SPAST, IL10RA, NKX2-1, STX16, TRPS1, NR0B1, NPHS1, ABL1, INSR, CFTR, COMP, CLCN1, SGCE, G6PD,
INF2, EPHX1, SCN5A, GBA1, ADAR, PITX2, MYOC, THRB, UNC13D, CACNA1A, OTX2, HLA-A, CYP21A2, DMD, CFH, NFKBIA, MAOA, RAMP2, AKR1B1, GATA1, DISC1, ABCC8, TG, FAS, ACTN4,
CA1, YWHAE, UBE3A, APOA4, F2, XRCC1, GP1BA, HOXB3, CCR5, MITF, CAV3, SLC34A3, EIF2B5, ALDH2, PTGES2, RAMP3, IGF2, ADH1B, ABCD1, VWF, TGFBR2, GDF15, HBB, SOX9, TF,
TAFAZZIN, PLP1, FGG, F5, SLC16A2, CASR, MAPT, TOR1A, CRYGD, CRYAA, GNAS, SULT1A1, GLA, BAP1, RETN, FGFR2, SOD1, IL10RB, SLC40A1, BRAF, TP53, CISD1, HTR2A, INS, NOS1AP,
CA2, TNFSF10, RB1, H19, MYH9, PAX3, SLC4A1, MECP2, GALNT3, HOXD3, HRAS, LAMA3

Gene list: his
